# labellar multidendritic neuron

Organism: Drosophila melanogaster
Source: FlyBase phenotype annotations (phenotypic class, or the anatomical structure affected)

Mechanosensory multidendritic neuron that innervates the labellum (Zhang et al., 2016). There is one of these innervating each of the two bilaterally symmetrical labella, extending to the bases of many, mainly L-type, labial sensilla (Zhang et al., 2016). This cell expresses the genes Transmembrane channel-like and Transmembrane protein 63, which are required for different aspects of its mechanosensory function (Zhang et al., 2016; Li and Montell, 2021). Its cell body is in the proximal part of the labellum and its axons project to the subesophageal zone, innervating a region distinct from that innervated by gustatory receptor neurons, such as those expressing Gr5a (Zhang et al., 2016).

Genes whose perturbation gives this phenotype (1):
- Tmc (Transmembrane channel-like): Tmc<1> PMID:33657409

Identifier: FBbt:00047313
Synonyms: md-L; md-L neuron; multidendritic neuron in the labellum
Parent terms: is a adult multidendritic neuron; is a mechanosensory neuron of labellum
